p130Cas linkage to MAPK signaling for integrins
Rattus norvegicus, Reactome, Enrichment Map gene sets

Identifier: R-RNO-372708.1
Note: members projected from human orthologs

Genes (14):
- Fgb (fibrinogen beta chain)
- Itga2b (integrin subunit alpha 2b)
- Ptk2 (protein tyrosine kinase 2)
- Fgg (fibrinogen gamma chain)
- Rap1a (RAP1A, member of RAS oncogene family)
- Rap1b (RAP1B, member of RAS oncogene family)
- Fga (fibrinogen alpha chain)
- Src (SRC proto-oncogene, non-receptor tyrosine kinase)
- Tln1 (talin 1)
- Itgb3 (integrin subunit beta 3)
- Apbb1ip (amyloid beta precursor protein binding family B member 1 interacting protein)
- Bcar1 (BCAR1 scaffold protein, Cas family member)
- Fn1 (fibronectin 1)
- Crk (CRK proto-oncogene, adaptor protein)
